Organism: Homo sapiens
Source: Enrichr library Rummagene transcription factors
Set type: gene sets mined from supplementary tables of open-access papers
Resource: https://rummagene.com/

Genes (105):
- ACTB (actin beta)
- AHNAK (AHNAK nucleoprotein)
- AMOTL1 (angiomotin like 1)
- AMOTL2 (angiomotin like 2)
- AMPD2 (adenosine monophosphate deaminase 2)
- ANXA2 (annexin A2)
- ANXA2P2 (annexin A2 pseudogene 2)
- BNC2 (basonuclin zinc finger protein 2)
- C3 (complement C3)
- CALD1 (caldesmon 1)
- CDR2 (cerebellar degeneration related protein 2)
- CENPC (centromere protein C)
- CFL1 (cofilin 1)
- CIZ1 (CDKN1A interacting zinc finger protein 1)
- CTNNB1 (catenin beta 1)
- DDX17 (DEAD-box helicase 17)
- DDX5 (DEAD-box helicase 5)
- DNTTIP2 (deoxynucleotidyltransferase terminal interacting protein 2)
- EEF1A1 (eukaryotic translation elongation factor 1 alpha 1)
- EEF1A1P5 (eukaryotic translation elongation factor 1 alpha 1 pseudogene 5)
- EIF4A1 (eukaryotic translation initiation factor 4A1)
- ERP44 (endoplasmic reticulum protein 44)
- FEN1 (flap structure-specific endonuclease 1)
- FILIP1L (filamin A interacting protein 1 like)
- FLNA (filamin A)
- FLNC (filamin C)
- FUS (FUS DNA/RNA binding protein)
- GAPDH (glyceraldehyde-3-phosphate dehydrogenase)
- H1-4 (H1.4 linker histone, cluster member)
- H1-5 (H1.5 linker histone, cluster member)
- H2AC4 (H2A clustered histone 4)
- H2AC8 (H2A clustered histone 8)
- H2BC13 (H2B clustered histone 13)
- HMGB1 (high mobility group box 1)
- HNRNPA1 (heterogeneous nuclear ribonucleoprotein A1)
- HNRNPA1L2 (heterogeneous nuclear ribonucleoprotein A1 like 2)
- HNRNPA1L3 (heterogeneous nuclear ribonucleoprotein A1 like 3)
- HNRNPA2B1 (heterogeneous nuclear ribonucleoprotein A2/B1)
- HNRNPA3 (heterogeneous nuclear ribonucleoprotein A3)
- HNRNPC (heterogeneous nuclear ribonucleoprotein C)
- HNRNPCL1 (heterogeneous nuclear ribonucleoprotein C like 1)
- HNRNPCL2 (heterogeneous nuclear ribonucleoprotein C like 2)
- HNRNPCL4 (heterogeneous nuclear ribonucleoprotein C like 4)
- HNRNPH1 (heterogeneous nuclear ribonucleoprotein H1)
- HNRNPK (heterogeneous nuclear ribonucleoprotein K)
- HNRNPM (heterogeneous nuclear ribonucleoprotein M)
- HNRNPR (heterogeneous nuclear ribonucleoprotein R)
- HNRNPU (heterogeneous nuclear ribonucleoprotein U)
- HSPA1A (heat shock protein family A (Hsp70) member 1A)
- HSPA8 (heat shock protein family A (Hsp70) member 8)
- HYOU1 (hypoxia up-regulated 1)
- KHDRBS1 (KH RNA binding domain containing, signal transduction associated 1)
- KHSRP (KH-type splicing regulatory protein)
- KIF5B (kinesin family member 5B)
- KTN1 (kinectin 1)
- LASP1 (LIM and SH3 protein 1)
- LIMD1 (LIM domain containing 1)
- LMNA (lamin A/C)
- LMNB1 (lamin B1)
- LMNB2 (lamin B2)
- LPP (LIM domain containing preferred translocation partner in lipoma)
- MAP4 (microtubule associated protein 4)
- MATR3 (matrin 3)
- MTCL1 (microtubule crosslinking factor 1)
- MYH9 (myosin heavy chain 9)
- NCOA5 (nuclear receptor coactivator 5)
- NF2 (NF2, moesin-ezrin-radixin like (MERLIN) tumor suppressor)
- NONO (non-POU domain containing octamer binding)
- NPM1 (nucleophosmin 1)
- NUCLEOLIN (nucleolin multifunctional protein)
- PAICS (phosphoribosylaminoimidazole carboxylase and phosphoribosylaminoimidazolesuccinocarboxamide synthase)
- PFN1 (profilin 1)
- PNN (pinin, desmosome associated protein)
- PRDX5 (peroxiredoxin 5)
- PRSS1 (serine protease 1)
- PRSS2 (serine protease 2)
- PRSS3 (serine protease 3)
- PRSS3P2 (PRSS3 pseudogene 2)
- RBM4 (RNA binding motif protein 4)
- RBMX (RNA binding motif protein X-linked)
- RNF214 (ring finger protein 214)
- RPL23A (ribosomal protein L23a)
- RPL24 (ribosomal protein L24)
- RPL29 (ribosomal protein L29)
- RPL4 (ribosomal protein L4)
- RPL6 (ribosomal protein L6)
- RPS7 (ribosomal protein S7)
- RPS8 (ribosomal protein S8)
- RTCB (RNA 2',3'-cyclic phosphate and 5'-OH ligase)
- SAFB2 (scaffold attachment factor B2)
- SERBP1 (SERPINE1 mRNA binding protein 1)
- SERPINH1 (serpin family H member 1)
- SLK (STE20 like kinase)
- SPECC1 (sperm antigen with calponin homology and coiled-coil domains 1)
- SRSF2 (serine and arginine rich splicing factor 2)
- SRSF3 (serine and arginine rich splicing factor 3)
- SRSF4 (serine and arginine rich splicing factor 4)
- STRN3 (striatin 3)
- SUMO3 (small ubiquitin like modifier 3)
- TJP1 (tight junction protein 1)
- TMPO (thymopoietin)
- TRIM28 (tripartite motif containing 28)
- TRIP6 (thyroid hormone receptor interactor 6)
- VIM (vimentin)
- ZYX (zyxin)

Set: PMC9464213-41467 2022 33063 MOESM11 ESM.xlsx-BNC2 Replicate1 Proteins-Gene Name BNC2
Study: PMC9464213
